GO term: inositol phosphoceramide synthase activity
Species: Arabidopsis thaliana
Database: Gene Ontology annotations
Description: Catalysis of the reaction: phytoceramide + inositol phosphate = inositol phosphoceramide + diacylglycerol.
Identifier: GO:0045140
Synonyms: IPC synthase activity
Parent terms: is a hexosyltransferase activity
Aspect: molecular function
Evidence codes: IBA biological aspect of ancestor; IDA direct assay; IEA electronic annotation; IMP mutant phenotype

Genes annotated directly (4):
- AtIPCS1 (Inositol phosphorylceramide synthase 1): enables, IDA PMID:20309609; IMP PMID:20309609; IBA
- AT5G04500 (glycosyltransferase family protein 47): enables, IEA
- AtIPCS2 (Inositol phosphorylceramide synthase 2): enables, IDA PMID:20309609; IMP PMID:20309609; IEA; IBA
- AtIPCS3 (Inositol phosphorylceramide synthase 3): enables, IDA PMID:20309609; IMP PMID:20309609; IBA
